Set: Protein GCN5-20946988
Species: Mus musculus
Database: Enrichr library ESCAPE
Study: PMID:20946988
Set type: gene sets from embryonic stem cell studies: binding targets, perturbation responses, interactions and screen hits
Resource: http://www.maayanlab.net/ESCAPE/

Genes (15):
- Taf9 (TATA-box binding protein associated factor 9)
- Supt3 (SPT3, SAGA and STAGA complex component)
- SYD
- Ldha (lactate dehydrogenase A)
- Trrap (transformation/transcription domain-associated protein)
- TCPG
- RAE1L
- Pcbp2 (poly(rC) binding protein 2)
- TAD3L
- Krt2 (keratin 2)
- Sf3b3 (splicing factor 3b, subunit 3)
- Taf5l (TATA-box binding protein associated factor 5 like)
- Hdgf (heparin binding growth factor)
- Taf6l (TATA-box binding protein associated factor 6 like)
- Tada1 (transcriptional adaptor 1)
